Organism: Gallus gallus
Source: miEAA, miRBase Chromosomes mature

microRNAs (68):
gga-miR-101-1-5p, gga-miR-101-3p, gga-miR-122-3p, gga-miR-122-5p, gga-miR-12294-3p, gga-miR-12294-5p, gga-miR-12295-3p, gga-miR-12295-5p, gga-miR-1416-3p, gga-miR-1416-5p, gga-miR-1452, gga-miR-1456-3p, gga-miR-1456-5p, gga-miR-1459, gga-miR-1556, gga-miR-1583, gga-miR-1584, gga-miR-1594, gga-miR-1631, gga-miR-1756a, gga-miR-1779, gga-miR-204, gga-miR-2131-3p, gga-miR-2131-5p, gga-miR-23b-3p,
gga-miR-23b-5p, gga-miR-24-3p, gga-miR-24-5p, gga-miR-27b-3p, gga-miR-27b-5p, gga-miR-2954, gga-miR-31-3p, gga-miR-31-5p, gga-miR-449a, gga-miR-449b-3p, gga-miR-449b-5p, gga-miR-449c-3p, gga-miR-449c-5p, gga-miR-449d-3p, gga-miR-449d-5p, gga-miR-6565-3p, gga-miR-6565-5p, gga-miR-6613-3p, gga-miR-6649-3p, gga-miR-6649-5p, gga-miR-6651-5p, gga-miR-6669-3p, gga-miR-6669-5p, gga-miR-7, gga-miR-7437-3p,
gga-miR-7437-5p, gga-miR-7438-3p, gga-miR-7438-5p, gga-miR-7439-3p, gga-miR-7439-5p, gga-miR-7440-3p, gga-miR-7440-5p, gga-miR-7479-3p, gga-miR-7479-5p, gga-miR-7481-3p, gga-miR-7481-5p, gga-miR-7482-3p, gga-miR-7482-5p, gga-miR-7483-3p, gga-miR-7483-5p, gga-miR-9-5p, gga-miR-9b-3p, gga-miR-9b-5p

microRNA set: Chromosome Z
